microRNA family (representative): cel-miR-4808
Species: Caenorhabditis elegans
Database: TargetScan Worm 6.2
Method: predicted from conserved seed matches in 3' UTRs; 8mer sites are usually the strongest, then 7mer-m8 and 7mer-A1

Predicted targets with a conserved site (29):
- mccc-1 (Methylcrotonoyl-CoA carboxylase subunit alpha, mitochondrial)
- iglr-2 (Immunoglobulin domain and leucine-rich repeat-containing protein 2)
- cah-4 (Alpha-carbonic anhydrase domain-containing protein)
- pal-1 (Homeobox protein pal-1)
- cap-2 (F-actin-capping protein subunit beta)
- nssp-57 (TransThyretin-Related family domain)
- acs-16 (AMP-dependent synthetase/ligase domain-containing protein)
- ced-5 (Dedicator of cytokinesis protein 1)
- kola-1 (VWFA domain-containing protein)
- flp-18 (SVPGVLRF-amide 3)
- mrpl-44 (Large ribosomal subunit protein mL44)
- mop-25.1 (Mo25 family protein)
- pdhb-1 (Pyruvate dehydrogenase E1 component subunit beta, mitochondrial)
- txt-13 (transcellular chaperone signaling (x)cross tissue)
- aakg-2 (CBS domain-containing protein)
- inx-3 (Innexin-3)
- pup-2 (PAP-associated domain-containing protein)
- Y43E12A.2 (3CxxC-type domain-containing protein)
- bcat-1 (Branched-chain-amino-acid aminotransferase, cytosolic)
- aakg-5 (CBS domain-containing protein)
- F36G3.1 (uncharacterized protein)
- unc-44 (AO66 ankyrin;Ankyrin-2;Trans-sialidase;UNC-44;ZU5 domain-containing protein)
- K07E1.1 (putative inactive acireductone dioxygenase 2)
- F25B5.5 (CDK5RAP1-like protein)
- gsp-2 (Serine/threonine-protein phosphatase PP1-beta)
- W04B5.5 (non-specific serine/threonine protein kinase)
- ceh-13 (Homeobox protein ceh-13)
- trak-1 (HAP1 N-terminal domain-containing protein)
- glc-4 (Glutamate-gated ChLoride channel)
